# RASSF3

Organism: Homo sapiens
Source: miEAA, NPInter mature

microRNAs (22):
- hsa-miR-363-3p
- hsa-miR-340-3p
- hsa-miR-92b-3p
- hsa-miR-1184
- hsa-miR-191-3p
- hsa-miR-367-3p
- hsa-miR-3188
- hsa-miR-92a-1-5p
- hsa-miR-544a
- hsa-miR-1915-3p
- hsa-miR-25-3p
- hsa-miR-20b-3p
- hsa-miR-1301-3p
- hsa-miR-148b-3p
- hsa-miR-877-3p
- hsa-miR-630
- hsa-miR-198
- hsa-miR-10a-3p
- hsa-miR-544b
- hsa-miR-32-3p
- hsa-miR-105-3p
- hsa-miR-9-3p
